Organism: Homo sapiens
Source: Enrichr library Rare Diseases GeneRIF Gene Lists
Set type: genes associated with a disease
Resource: https://www.ncbi.nlm.nih.gov/gene/about-generif

Genes (9):
GBA1, ATP1B4, SPG11, PLA2G6, FBXO7, CTSD, ATP13A2, BST1, SNCA

Gene set: Parkinson disease 9
